coronary vasculature development (GO:0060976)
Homo sapiens, miEAA, GO Annotations indirect mature

microRNAs (36):
hsa-miR-6729-3p, hsa-miR-224-5p, hsa-miR-519e-3p, hsa-miR-361-3p, hsa-miR-6751-3p, hsa-miR-4662a-5p, hsa-miR-152-3p, hsa-let-7i-5p, hsa-miR-1199-5p, hsa-miR-219a-5p, hsa-miR-1271-5p, hsa-miR-10b-5p, hsa-miR-6867-3p, hsa-miR-4797-3p, hsa-miR-5708, hsa-miR-4537, hsa-miR-4264, hsa-miR-148b-3p, hsa-miR-629-3p, hsa-miR-148a-3p, hsa-miR-6756-3p, hsa-miR-6734-3p, hsa-miR-33b-3p, hsa-miR-3127-3p, hsa-miR-4286,
hsa-miR-550a-3-5p, hsa-miR-125b-5p, hsa-miR-515-3p, hsa-miR-550a-5p, hsa-miR-1271-3p, hsa-miR-4713-5p, hsa-miR-4474-5p, hsa-miR-16-5p, hsa-miR-30b-5p, hsa-miR-30c-5p, hsa-miR-520c-3p
